Cataract and cardiomyopathy
Homo sapiens, DisGeNET, all sources

UMLS: C1859317
Class: Disease or Syndrome

Score 0.3 or more (3):
AGK, SLC25A4, SOD2

Score below 0.1, mostly text-mined (4):
CS, TAFAZZIN, TIMM22, EPG5
